trans-Golgi network
Homo sapiens, Enrichr library Jensen COMPARTMENTS

Set type: proteins located in a subcellular compartment
Resource: http://compartments.jensenlab.org/

Genes (196):
WIPI1, RAB32, RHOBTB3, ARF1, PHETA2, NCK1, VAMP2, ARL1, LAP3, RAB43, TGFBI, GOLPH3, FNBP1, COG5, AP1S3, SLC11A2, RAB13, GOLGA4, SORL1, SYS1, YIPF6, AP1S1, VAMP7, RAC1, ARFGEF2,
TMEM79, AP1AR, CLVS2, AZIN2, STX4, RAB31, VPS52, STX16, TJAP1, SLC9A7, RAB38, AMPH, TRAPPC9, CHAC1, NUCB1, ARFIP2, HLA-DRB1, CA4, RAB30, SCYL2, COG6, MLANA, ATP8A2, GBF1, GOLGA1,
TMEM165, CLASP2, PAM, ATG9A, CLTB, PRKD1, APP, SNAP25, LLGL1, SNX9, RAB29, GGA3, MARCHF4, RAB10, CNST, DENND5A, RAB14, TRIP10, OCRL, PHETA1, TRAPPC6B, MARCHF9, PLEKHA8, CLTCL1, CPD,
CLIP3, ARFGEF1, KLHL20, GSAP, AP2B1, HLA-DRB5, COG3, BIRC6, ATP7B, DOP1A, CLVS1, NCK2, BACE1, PLEKHJ1, HLA-DPB1, CHST2, MYO18A, INPP5K, BOK, NMNAT2, SCAMP2, WLS, IGF2R, GOLPH3L, ATP2C1,
RABEPK, RGS20, CLN3, BECN1, RAB9A, SLC24A5, ATP9B, RGP1, AP1S2, FURIN, MMP24, CORO7-PAM16, POSTN, ATP7A, TRAPPC6A, ATXN2, USP6NL, DOP1B, AP4B1, CALN1, VAMP3, DPY30, HLA-DRA, DNM2, CERKL,
BICD1, LGR6, VTI1A, STX8, SLC30A6, VPS53, AP1M1, AP4S1, COG4, GNAS, M6PR, COG1, LGR5, ATP9A, TAS2R16, ARFIP1, COG8, CLTC, CLTA, CDH1, VPS51, WDR44, RAB6A, GCC2, PCSK1N,
GGA2, TMEM230, RBFOX1, SOD3, MARCHF1, AP1M2, CORO7, COG7, CIMAP3, CBY1, RAB21, SMPD4, VPS54, RIC1, PLPP3, GPER1, CHST4, LRRK2, AP4E1, ATP8A1, HLA-DQA2, NBEA, STX10, FNBP1L, OPTN,
SH3RF1, ARFRP1, CD74, SCAMP5, TGOLN2, AP1B1, VAMP4, SYT17, RAB11A, AP4M1, CABP7, ARAP1, STX6, HLA-DPA1, COG2, CHID1, KIF13A, GCNT1, LAMP2, AP1G1, GGA1
